# cellular protein catabolic process (GO:0044257)

Organism: Caenorhabditis elegans
Source: WormEnrichr library GO Biological Process AutoRIF
Set type: genes linked to the term through PubMed papers that mention both

Genes (73):
- acc-1 (Acetylcholine-gated chloride channel subunit acc-1;Ligand-gated ion channel 50)
- acc-2 (Acetylcholine-gated chloride channel subunit acc-2)
- age-1 (Phosphatidylinositol 3-kinase age-1)
- alkb-8 (Fe2OG dioxygenase domain-containing protein)
- ash-2 (B30.2/SPRY domain-containing protein;Set1/Ash2 histone methyltransferase complex subunit ash-2)
- brc-1 (Breast cancer type 1 susceptibility protein homolog;RING-type E3 ubiquitin transferase BRCA1)
- brd-1 (BRCA1-associated RING domain protein 1)
- cat-4 (GTP cyclohydrolase 1)
- ced-10 (Ras-related protein ced-10)
- cep-1 (Transcription factor cep-1)
- clk-1 (NADPH-dependent 3-demethoxyubiquinone 3-hydroxylase, mitochondrial)
- cosa-1 (Cyclin N-terminal domain-containing protein)
- ctl-2 (Peroxisomal catalase 1)
- ctl-3 (Catalase)
- cyp-35A2 (CYtochrome P450 family)
- daf-16 (Forkhead box protein O)
- ddo-3 (D-aspartate oxidase 3)
- dex-1 (Dendrite extension defective protein 1)
- dlk-1 (Mitogen-activated protein kinase kinase kinase dlk-1)
- dyn-1 (Dynamin)
- eat-2 (Neuronal acetylcholine receptor subunit eat-2)
- egl-43 (Zinc finger protein egl-43)
- elt-2 (Transcription factor elt-2)
- glo-3 (Gut granule LOss)
- glr-1 (Glutamate receptor 1)
- glr-5 (GLutamate Receptor family (AMPA))
- gspd-1 (Glucose-6-phosphate 1-dehydrogenase)
- hlh-30 (Helix-loop-helix protein 30)
- hrde-1 (Argonaute protein hrde-1)
- hus-1 (Checkpoint protein)
- idh-1 (Isocitrate dehydrogenase)
- ifa-1 (Intermediate filament protein A;Intermediate filament protein ifa-1)
- ifa-3 (Intermediate filament protein ifa-3)
- ifa-4 (Intermediate filament protein ifa-4)
- ifb-1 (Intermediate filament protein ifb-1)
- ifb-2 (Intermediate filament protein ifb-2)
- ifc-1 (Intermediate filament protein ifc-1)
- ifc-2 (IF rod domain-containing protein;Intermediate Filament, C;Intermediate filament protein ifc-2)
- ifd-1 (Intermediate filament protein ifd-1)
- ifd-2 (Intermediate filament protein ifd-2)
- ifp-1 (Intermediate filament protein ifp-1)
- lag-2 (Protein lag-2)
- lev-8 (AcetylCholine Receptor)
- lig-4 (DNA ligase IV)
- lin-3 (EGF-like domain-containing protein;Protein lin-3)
- mec-4 (Degenerin mec-4)
- mig-2 (Ras-related C3 botulinum toxin substrate 1;Signal recognition particle protein)
- mig-5 (Segment polarity protein dishevelled homolog mig-5)
- mod-5 (Transporter)
- mua-6 (Intermediate filament protein ifa-2)
- nab-1 (Neurabin-1)
- nas-37 (Zinc metalloproteinase nas-37)
- nhr-1 (Nuclear hormone receptor family member nhr-1;Nuclear receptor domain-containing protein)
- nhr-25 (Nuclear hormone receptor family member nhr-25)
- nhr-67 (Nuclear hormone receptor family member nhr-67)
- nlp-3 (Neuropeptide-Like Protein)
- oxi-1 (Ubiquitin-protein ligase E3B)
- prkl-1 (LIM zinc-binding domain-containing protein)
- rac-2 (Ras-related protein rac-2)
- rad-51 (DNA repair protein RAD51 homolog)
- rpt-6 (26S proteasome regulatory subunit 8)
- ser-1 (G-protein coupled receptors family 1 profile domain-containing protein)
- skn-1 (BZIP domain-containing protein;Protein skinhead-1)
- sod-1 (Superoxide dismutase)
- ssu-1 (Sulfotransferase ssu-1)
- sup-26 (RRM domain-containing protein)
- syd-1 (Rho GTPase-activating protein syd-1)
- syp-3 (Synaptonemal complex protein 3)
- tph-1 (Biopterin-dependent aromatic amino acid hydroxylase family profile domain-containing protein)
- unc-29 (Acetylcholine receptor subunit beta-type unc-29)
- unc-3 (Transcription factor unc-3)
- unc-63 (Acetylcholine receptor subunit alpha-type unc-63)
- vang-1 (Vang-like protein)
